GO term: negative regulation of ascospore formation
Species: Candidozyma auris
Database: Gene Ontology annotations
Description: Any process that stops, prevents, or reduces the frequency, rate or extent of ascospore formation, a process in which a sexual spore, named ascospore, from Ascomycete fungi was produced inside an ascus.
Identifier: GO:0075297
Parent terms: is a negative regulation of cell development; is a negative regulation of cell cycle process; is a regulation of ascospore formation; is a negative regulation of sexual sporulation resulting in formation of a cellular spore
Regulates: negatively regulates ascospore formation
Aspect: biological process
Evidence codes: IEA electronic annotation

Genes annotated directly (1):
- B9J08_003856: acts upstream of or within, IEA
